# L3MBTL4 (L3MBTL histone methyl-lysine binding protein 4)

Organism: Homo sapiens
Source: ChEA3 tissue library, osteoblast
Content: genes co-expressed with the factor in samples of this tissue

Co-expressed genes (300):
H3C8, RP11-641C17.4, CTD-2026D20.3, ARIH2OS, DOCK8-AS1, TRPM6, TSGA13, POU2F3, LCN15, PIGFP2, PRR23C, NANOGP1, PRR34, IGLV2-23, GCNT1P5, RP11-106D4.3, RP11-44M6.3, RP11-820K3.3, OR7E156P, PRAMEF33, TAAR4P, NPM1P11, OR4F17, OTOP2, WNT10A,
SSX2, RP1-296G17.3, B3GALT1, RPL23AP36, GPM6A, OR5BD1P, RP11-398J16.1, MTND2P12, RP11-570L14.1, SV2C, CFAP299, RP11-229P13.2, OR1I1, TEX101, SLC2A4, GIMAP2, OR1D3P, C19orf81, LRAT, DSCR4, TUBB8P4, OR2T35, IL23R, TARM1, UGT2B27P,
OR1E3, RP11-693I21.1, RPL19P18, GAPDHP51, RP11-583F24.3, KLK2, GSTA9P, RAB44, RP11-380D15.2, C5orf63, H1-3, PRAP1, PROP1, CICP11, RP11-613M5.2, RP11-1016B18.1, VENTXP5, LMOD3, PKP4P1, ACYP1, DNAJC19, SIGLEC22P, AC004022.8, RP11-690D19.1, KNG1,
SNX18P23, LGALS4, TEX47, KRTAP10-2, RP13-726E6.2, OR4F15, NCR1, AC090498.1, SERPINA2, AC006335.11, HBA1, CRYBA1, RP11-759A9.2, OR5M13P, INSM2, GSG1L2, PRSS29P, RPL7P61, RNF19BPY, OR7E145P, LCE1E, ARMCX7P, RP11-648O15.1, HNRNPA1P3, CTD-2396E7.7,
LL22NC03-88E1.17, NDUFB1, RP3-344J20.3, RP11-247I13.6, HES2, AMMECR1LP1, DEFB105A, RP11-358D17.1, TCEAL5, IGLV6-57, OR7A15P, RAB28P1, RP3-499B10.3, ADGRE1, SLC22A10, HNRNPH1P2, TSLIG1, RP11-580P21.1, MRPL15P1, TEX13D, ADAM2, CETN1, BORCS7-ASMT, RP11-496B10.1, SYCE1L,
UBE2WP1, RP11-123C21.1, TRAJ16, TMPRSS11E, IGHV1-3, RPS23P6, ZNF965P, IGKV1D-17, MTCO3P20, POTEM, BCL9P1, OR51A8P, RP11-107P7.6, ITIH1, TRAJ42, ETNPPL, HHATL, OSBPL9P4, RIDA, GUCA2B, RP11-158I3.1, FAM30B, CYP4F44P, RP11-515C16.1, UGT2B28,
AC009541.1, RP11-263C16.2, GOLGA5P1, RP11-630H24.3, HMX2, FRG2IP, OR4C7P, RP11-3K16.1, RP11-639F1.2, RBMY1J, MARK2P5, SOX14, MTCO2P31, GU182352.1, TRBV7-7, AC009892.2, AC079907.1, AC138623.1, AF228730.5, BCRP6, DHFRP2, DUXAP3, RBMY1F, RP11-104D21.2, RP11-10F11.3,
RP11-191L9.5, RP11-393B14.2, RP11-399L7.3, RP11-463J7.3, RP11-488I4.2, RP11-507F16.1, RP11-812E19.13, RPSAP65, ELOCP12, ELOCP6, TRAPPC2P7, VN1R65P, CTB-49A3.1, FLT1P1, HMGN2P22, LOC401913, MED13P1, MTND1P17, OR4A21P, RHAG, RP11-12N13.2, RP11-368M16.8, RP11-424I3.1, RPL12P5, KRT18P43,
RP11-169D4.3, OR4A5, RP11-427E4.1, AC073476.1, OR6C64P, RP1-101K10.4, RP11-134L4.2, MTCYBP29, AC010412.1, AC022405.1, RP11-98P2.1, FEM1AP3, CTD-2037K23.1, RP11-404F10.5, LHX3, RP11-321E2.8, RP11-321E2.9, OR4C48P, RPA2P2, REM2, OR2W5, RP11-476I15.6, RP11-54C4.2, AC007969.5, SMIM8,
ZNF648, HMGB1P17, KRT126P, C16orf54, DEFB4B, RP11-521C20.1, CTC-422A18.1, DEFB118, RP11-10G12.1, MLIP, OR2AK2, RGS6, RP5-1128N12.2, RP1-249H1.3, AC006326.3, RP4-539M6.18, AC055733.1, RP11-432M8.9, APOC3, RP11-33I11.3, UGT1A10, MYT1, CKS1BP7, LGALS7, CTD-2014B16.1,
H2BC9, GNGT2, MTATP6P9, RP11-716D19.1, RP11-229C3.4, ITGA2B, CTB-70D19.1, FCAMR, KRTAP10-12, TRIM60, KIAA1210, CTB-25J19.1, ZNF3, CFAP144P1, USP17L6P, LINC02694, POTEG, RP11-508N22.6, SMARCE1P3, KRTAP4-4, APIP, RP11-218F4.2, PNLIPRP2, CRIPT, NPM1P30,
TRPM5, GKAP1, C7orf33, CH17-124M20.1, CFAP141, RP11-633G11.1, TMEM78, AP001052.1, TPRKB, SEMG2, SATL1, RP11-549A6.1, RPS23P1, H1-1, CLK3P2, RP11-603J24.7, TRIM43B, LYZL2, FAM24A, OAZ3, AC138517.5, KRT26, RP5-1107A17.2, HMGN2P31, RP11-210H10__A.1
